Organism: Homo sapiens
Source: Harmonizome dataset GO Biological Process Annotations 2025
Set type: biological process
Association: gene-biological process associations from curated gene annotations
Measurement: association by literature curation

Genes (44):
AFG3L2, DNAJC15, DNAJC19, DNLZ, GRPEL1, GRPEL2, HSPA9, ITPR1, MAIP1, MCU, MCUB, MCUR1, MICU1, MICU2, MICU3, PAM16, PNPT1, ROMO1, SFXN1, SFXN2, SFXN3, SLC25A23, SLC25A28, SLC25A33, SLC25A36,
SLC25A37, SLC25A38, SLC25A39, SLC25A40, SLC30A2, SMDT1, TIMM17A, TIMM17B, TIMM21, TIMM23, TIMM23B, TIMM44, TIMM50, TOMM20, TOMM20L, TOMM40, TOMM40L, TOMM70, VDAC1

Gene list: import into the mitochondrion
Link: http://amigo.geneontology.org/amigo/term/GO:0170036
